t60-adrenal_female_8w
Rattus norvegicus (genes given as human orthologs), Harmonizome dataset MoTrPAC Rat Endurance Exercise Training

rat tissue sample identified by [tissue]_[sex]_[age in weeks] (Molecular Transducers of Physical Activity Consortium)

Set type: tissue sample
Association: gene-tissue sample association by differential expression of gene across tissue samples
Measurement: gene expression by RNA-seq

High expression (234):
MON1B, CEMIP2, ARSB, GNG7, SRSF5, ENTPD4, LMTK3, NF2, SREBF2, HS3ST6, UBE2Z, PRKACB, HACD3, COLEC11, MORF4L2, BIRC2, CREB5, HERC4, APPBP2, ATXN1, ETS2, LAMA1, CYP51A1, APBA1, SPPL3,
PTCH2, SLC23A2, SF3B5, SLC18A2, DNM3, RDH11, PCBP3, NCOR2, MAN1A1, PGRMC1, SDF2, SVOP, NDFIP1, ZWINT, CYB561, ATP9B, TRPV2, AKT1, F11R, WNT9B, DCAF7, SAMD14, HES6, MACROH2A1, TBC1D5,
CRACR2B, EEPD1, TUBGCP2, SMARCA4, GPR22, YWHAQ, TCF25, GOLGB1, IRAK2, MAN2B1, FLYWCH1, EIF4A3, SF3B1, LAPTM4A, CCDC107, TMEM130, HS6ST1, CWC25, MAPKAPK2, CNP, PQBP1, SLFNL1, ATP6V1B2, BLTP3B, MYH9,
RABAC1, GLG1, ATP8A1, ANKMY1, MYT1L, GPS1, HAUS7, BEX3, MSMO1, TTC39C, SPART, TTI1, DCLK1, SLC10A3, SLC38A10, ABCC5, NIT1, LGI1, NMNAT2, DGKI, UNC45A, GLT8D1, LONP1, PEF1, SLC26A4,
TMEM35A, EOGT, DGKB, BRD1, CPEB4, STK24, PDZRN3, DHCR24, GDAP2, OLFML2B, CTDP1, GNB2, GRB10, PDE10A, TRIM35, HPRT1, ABCA3, CACNG7, NAXD, ARFGEF3, RAB3GAP2, ROGDI, HSF1, MYH7, ADGRL1,
TP53INP2, RUNDC3A, ERCC3, NIBAN1, PCSK2, CHMP1A, PSMD2, VAPA, GBA1, GGACT, HMGN2, M6PR, ATL1, NAB1, DDX46, RUNDC3B, SMS, RESP18, IDI1, SQLE, GPANK1, ARHGEF17, USP20, NOP53, SHARPIN,
IFT140, LDLR, FMNL2, YWHAZ, HPS6, SNRNP70, MFSD11, CCDC86, DKK3, POU3F1, EML6, PLBD2, RGS7BP, KLHL2, CAPN5, GAA, HEXA, SLC25A30, SLC68A1, BOLA1, DDX24, ANO6, TXNDC5, GSTP1, GLB1,
MEGF11, CYP7B1, GPRASP1, PDIA3, LINGO1, DBP, TBC1D8, GSTT2, FAIM2, RRP1, TMX1, OSGEP, TMEM151A, ARHGEF6, HAPLN2, RADX, RTN4, APP, LZTR1, HNRNPK, TXNDC16, ATP11A, MAN2A1, GNL3L, BUB3,
SUSD4, EIF3F, TTC3, SLTM, VPS11, SCD5, CD200, KDM5B, ARAF, SAT1, AGTRAP, ARPC3, PDCD6, MTA3, FRMD6, DIABLO, CAMTA1, AP1S1, EXT1, CTNND1, RNF111, CCS, RTN1, RAD9A, ARL6IP5,
SH3BP1, TOMM34, TYW1, ANXA4, ECE1, N4BP3, TMEM59L, NIPSNAP1, SCAMP4

Low expression (1168):
CCL22, DDO, SOX6, ITIH5, ABCB11, SLC4A4, IMPA2, RGMA, MREG, SPARCL1, ADRA1D, ACACB, NRG4, TMEM171, ABLIM3, OLFML1, NFIA, FABP3, SGCA, EBF2, PM20D2, CRYBG2, FASN, PLIN4, CPT1B,
ADAMTSL3, RADIL, PFKFB3, YBX2, RXRG, ESRP1, LRRC3B, DIPK2B, ACACA, RAB11FIP5, IDH3A, SIK2, CIDEA, PLLP, ATP1A2, LGALS12, EHHADH, TRARG1, GLUL, TRHDE, ADCY6, SLC2A4, SLC24A3, ACSS1, GPAM,
ACSF2, MS4A2, DGAT2, TMEFF1, ITPR2, PDHA1, PAPSS2, CYCS, XPNPEP2, MEOX2, RIN2, LRIG1, PPARGC1A, PDK4, ACVR1C, LDHB, VIM, FRY, BMPER, PDE4D, GPD2, NEU2, EBF1, HEY2, MPC1,
ART3, EPHX2, DLAT, IVNS1ABP, SLC26A3, CALHM5, GCSAM, ADAMTS12, ASPNAT, AQP7, PKHD1L1, SLC1A3, TP53I13, MYORG, PDHB, FAM89A, KCNB1, P2RY1, GRIFIN, TACR1, ACO1, HOXA4, PCDHB12, OCRL, DDR2,
AIG1, WDR93, PIEZO1, SIX1, SGCG, LETMD1, ACSL1, BCL6, PDE3B, PFKFB1, PRR15, LPIN1, HOXA5, SCD, MAPKAPK3, MAPRE3, ACO2, ADRB1, ACSS2, CILK1, RASL12, ACADVL, EIF4E3, GCK, KITLG,
ACADL, PTGFR, POPDC2, BNIP5, IDH3G, PRAG1, ACER3, SLC43A1, ACKR2, PRKAG2, ACOT11, GPAT4, FGF1, GPRIN3, CLIC5, FITM2, PREX2, ITPRID2, MTFP1, NTRK3, CS, PEX6, ANO2, RETSAT, SCARA5,
FFAR4, SCPEP1, NDUFB6, GYS1, AGAP2, EIF4EBP2, EFNA5, UQCRB, TM6SF2, NR1H3, ESRRG, BCHE, CAPN13, SULF1, PPP2R5A, RPE, HADHB, PGAP2, CDH13, PHGDH, ADRB3, SOX5, MAP6D1, NDUFV1, EHD2,
ECH1, CDH23, HK2, SUCLA2, SLC25A35, ACADM, SH3KBP1, TCF15, ACYP1, HADHA, CHP2, SH2B2, ETFBKMT, PHOSPHO1, SLC7A6, PDK2, PTPRD, SLC1A5, SDHD, ENPP2, PROM2, ACAA2, HAPLN4, MECR, NDUFB3,
SLC25A20, UQCRFS1, ANKEF1, GSN, ACSL5, MYO19, RAP1GAP, TTC7B, ETFB, RGS2, XRCC6, ARHGEF37, GPLD1, ABHD15, AKR1E2, NABP1, MPO, AKT2, CD302, TSPAN12, FABP4, ESRRB, HSDL2, ACAT1, FAM221A,
DAGLA, RNF125, C1QTNF9, CCDC181, SULT1A1, SLC27A2, NAMPT, ATF5, CAV1, FMC1, SLC22A23, EPB41L2, SVEP1, GRIP2, SUCLG1, MECOM, RNF122, NDUFAB1, ATP5MG, FGF18, PPARA, CELF2, SOX7, FUT8, IDH3B,
ACLY, PYGL, LRIG3, NDUFV3, ATP10D, COX5B, G0S2, F2RL1, CNTNAP1, RB1, LGR6, PADI2, ETFA, COQ8A, CRLF1, GABBR1, STIM1, IDH2, SLC22A3, CHCHD3, COX7A2, ECI1, DPAGT1, CHKB, GLYCTK,
NDUFB7, CAVIN2, CDO1, LAMB3, HSD17B12, ESRRA, UPK1B, PHLPP1, NUDT15, MFN2, IRF4, P4HA1, TMEM38B, LIMS2, TRPC1, PDK1, CNTN1, SLC1A7, COX10, APMAP, COX6B1, NDUFS1, PTPN14, CNST, YBX1,
FNDC5, PDGFRL, CUZD1, AGPAT3, COX6C, COX7B, CFD, PSAT1, NR3C1, TLCD3B, CASS4, MTCH2, CYC1, ATP5PO, UGP2, TOB2, SAMM50, UQCRC1, ECHDC1, FNTA, HRH3, ZFHX2, CBFA2T3, ACOX1, CCDC85A,
SULT2B1, KCNIP4, FNIP2, THRAP3, ASPA, HCAR2, GBE1, CAMSAP3, MT-ND2, CRYBB1, NDUFB8, HSD17B4, PDCD1LG2, TSPO, MDH2, RETN, GNAS, DAPK1, NDUFA9, NDUFS7, PPP1R15B, PDE4A, NDUFV2, CMA1, CORO6,
TDRD9, ABCD2, CD300LG, CAV2, ABLIM1, BCKDHB, COQ7, RRAGC, SORT1, FAM151A, TIMM21, NDRG2, FHIP2B, NDUFA10, TSHR, ECM2, PNPLA3, GXYLT2, FST, HIPK2, RXRA, NRTN, COX7C, CSAD, PLA2G2A,
MRPL4, PDE3A, ASB8, OSCAR, TNFRSF9, ABCD4, MYH7B, POMGNT1, CDKN1B, HRCT1, PLAAT3, IRAK3, EPRS1, EFS, NDUFA6, TIMM50, TMEM182, SLC25A5, CGREF1, UBE4B, PPARG, PTGR2, THRB, SLC12A8, DCST1,
TGM2, PELI1, PROM1, ABHD1, BICD2, COG2, PRSS12, PTGER2, LRCH4, CFLAR, SLC25A42, MT-ND1, ALDH5A1, HPSE, LACTB2, SLC19A1, PLIN5, MRPL19, FNBP1L, HCCS, TC2N, AK2, THRA, ADAMTS15, RMDN1,
PLIN1, UBAC1, NOCT, GUCD1, COXFA4, RNF144A, COMMD9, PCOLCE2, TMCC3, GRIK3, BNIP3, ITPR1, PFDN6, MKNK2, PIK3C2B, NDUFS3, CLCN4, ARID5A, CARHSP1, ETFDH, TIPARP, FOXP2, PCYOX1, CAT, UQCRC2,
LRPPRC, UCK2, ENO1, ORMDL3, POSTN, AGT, VGLL4, SGPL1, TSPAN14, TDRD1, QPCT, LIPE, TSPAN8, ADORA1, OGDH, BTNL9, NDUFS8, PLCD1, SORBS1, PTGR3, TMEM79, TARS3, GAREM2, FANCA, LAMA4,
HS6ST2, PTDSS2, HMGCL, NEDD9, PROCR, ADAM15, NDE1, CRYBA4, NDUFS4, MT-ND3, PPARGC1B, ENPP1, FAM241A, DGAT1, SFRP4, FAM107A, KBTBD12, SLAMF7, PXDN, DPEP1, PODN, TTPA, SLC27A1, CAD, NDUFB10,
UBE2A, MDH1, ANKRD9, ACY3, CD300E, STARD5, ZCCHC24, MPC2, TBKBP1, FCGR2B, SDHB, ATOSA, PPP1R1A, TBX5, MTARC1, LRP6, SDHC, CCDC80, HCAR1, MARCHF5, TMEM126A, SLPI, ALDOB, IL33, KLHDC2,
MRPS28, STEAP4, PCCA, CDON, ADIPOQ, PEX19, PRDX5, CRLS1, ASPG, GGCT, TIMM17A, ATP5F1A, MALL, FREM1, PXMP2, NFATC4, SHC1, GLI2, GIPR, SMARCD3, ISCA1, PPP2R1B, DMP1, SDHAF1, DNMT3A,
HEG1, ARID5B, TBX18, RCBTB1, PHTF2, DCT, TMC7, HABP4, FLACC1, NKIRAS2, MICU1, CD34, COL5A3, NAALAD2, EXOC6, APLNR, SFXN5, TMEM140, MT-CYB, KRT79, INPP1, LONP2, DUSP10, ZFYVE1, PRRG1,
CHCHD4, AVPR1A, CERK, S100A11, KIF1C, TRAK1, PLTP, PAMR1, PIGR, MT-ND4, CHST13, OPTC, ENC1, HSPA12B, SLC25A51, NUDT8, FH, PTH1R, GPRC5B, PRKAR2B, CDC14B, ANO1, INSIG1, MRPL12, NOD1,
GARS1, PPL, BBS10, DLD, KLHL24, COX6A1, ACAD11, RAP1GDS1, GFPT2, LDHA, GPR174, ZNF423, MT-ATP6, TUBA8, BRAP, MMD, R3HDM2, ABCC10, CHRD, TAF3, BRDT, AACS, INSR, CDKN1A, PICALM,
ATP1B3, PRDM8, KCNA5, NDUFA8, PLD1, SLC16A11, KCNH3, PYURF, KCNQ5, MYLIP, PRR32, DECR1, ME1, CDNF, APOO, MCU, TMT1A, MAL2, NPR3, PDE4B, KCNJ8, YARS1, TSC22D3, NDUFA3, MGLL,
SLC40A1, RBPMS2, DDHD1, GFOD1, RASL11A, TNFSF13, SH3GLB1, MT-ND5, MT-CO3, WDR91, COQ10A, PLA2G15, ALDH9A1, F13A1, PHKA2, L2HGDH, TIMP4, NDUFC2, GYPC, TOGARAM2, NMNAT3, ATF7, KDM2B, CLPX, GPR155,
HMGCS1, EYA2, MUL1, MEGF9, SP100, MBD4, MTFR1L, ANKH, EHD1, FN1, KDM7A, AHCYL1, RNPEP, TMEM252, FAM162A, TRIM7, ACOT13, MRPL35, RPRML, ABHD5, ACOT8, NCOA1, NEURL1B, RNPEPL1, CIDEC,
ATP5F1B, ARHGEF16, GRK5, BNIP1, PGM5, HLX, RASSF9, CADM3, RGS5, MYOC, MT-ND6, PHLDA3, CRAT, NUDT12, PADI4, ALX4, SGK2, CST3, MTMR10, NDUFA2, MRPL2, SDHAF2, CHPT1, DTX2, NDUFA11,
COMT, ROR1, STIMATE, IMMT, INKA2, ECSIT, STK17B, DHRS4, NOX4, MYC, NARF, GLUD1, ANKRD40, CACHD1, KCNN1, ATXN2, DYNLT3, GPI, SPATA6L, OPHN1, SYDE2, FAHD1, FLCN, PHF5A, PERM1,
PPP2R2C, ACADS, CARD10, MYLK, ITGA6, PARM1, MYBPC2, SH3PXD2A, PPP2R5D, ITPK1, GSTZ1, NUDT7, SLC25A11, FLAD1, LMAN2L, FGF16, MRPL18, RASGRP2, RHOBTB3, ASNS, GARRE1, PFKL, ACOX3, P2RX1, HERPUD2,
IL2RA, RNASE2, DHRS11, ITM2A, RBFA, ATP5MK, MT-CO2, BAK1, DAZAP1, ADORA2A, L3HYPDH, NDUFS2, NAV1, GAB2, CDC25A, OR51E1, PTPN12, IFIT2, MLXIP, ANGPTL1, ENPEP, PTGER3, HID1, DOCK9, MRPL30,
CAPN2, TMEM179, RASAL3, HRH2, SLC25A33, EPAS1, PEX1, GALNT18, OSBPL1A, WNT11, ACOT2, UBE2G2, ALDH6A1, RALGAPA2, GPR146, ODAD4, VDAC2, KARS1, DPT, KCNE2, PTP4A3, DMRT2, MICAL3, LGALS1, PKM,
TIMM44, ZNF768, PHB2, TM6SF1, DNAAF9, GPD1, CABLES1, LARP1B, IL20RB, QRSL1, LPO, SYCP3, PRRX2, KDM3A, MRPL24, MRPL45, IRF6, PECR, NTF3, SHROOM3, VEGFB, ITPKB, KRT2, DOT1L, UCP3,
SUSD5, CNTN2, TPCN1, NDN, MMAA, HACD2, LCP1, MT-ATP8, PXDC1, VPS54, PHKG1, MRS2, DNAH1, SERTAD2, TTC38, RANBP9, DIPK1A, RNF182, COL15A1, LVRN, PDHX, DACT2, PRG4, CYTH1, CLYBL,
LY75, IFIT3, SLC49A4, VIT, ITGA11, SPSB4, VCAN, AFG1L, TSPAN17, GGA1, CXCL9, PTCD3, ERC1, IL17RE, RGS3, RMDN3, LAMP1, OXNAD1, CPA3, ALDH8A1, LIMD1, GJC1, RAD21, SLC4A7, FASTK,
RBFOX3, COQ9, ADAMTS5, EEIG2, CHST12, ALDOA, ATP8B1, ATP2A3, STARD7, H4C2, DLL1, INTS13, SPSB3, QKI, SNX25, B4GALNT1, ADRA2C, TRIT1, GNPAT, HPD, FRYL, AKAP1, GIMAP7, GALE, GPX3,
ADAMTSL4, SOX17, DBT, MFSD2A, CYP2U1, TMEM14C, PNPLA7, ALDH3A1, SBNO2, MRPS30, GJA4, MRPS25, FASTKD4, LFNG, LHX6, ELOVL6, PRPS2, TMTC2, POLD2, HIGD1A, KLF4, SLC36A2, SIRT2, MOCS1, GUF1,
P2RX5, AHR, CXXC4, GADD45A, NDUFB11, FGFRL1, SLC8B1, KLC4, MTRES1, ANGPTL4, MCF2L, PDGFB, PI16, RBSN, NCK1, TALDO1, EIF4EBP1, CHI3L1, ADGRG2, PEX3, MAP1LC3A, GUCY2C, KLF9, LUM, KHSRP,
RBMS1, NFU1, PLPP6, DMAC2, POLL, HDDC3, PLEKHF1, CSNK1E, TRIO, MRAP, ATP5F1D, DUSP3, NAAA, CYP2E1, CTSC, C1GALT1, SLC12A2, GPR157, CNDP2, RCOR2, LRRK2, MRPL20, ARHGAP24, RFC4, PTPN4,
TPMT, FAM13A, HEPACAM, SENP1, VWA8, IFNAR2, GABRR2, AK1, MIGA2, SESN1, SNN, NAPRT, ATAD3A, SLC2A12, LYRM7, MSRB1, NPNT, TMEM11, ANKRD44, FCMR, LAMTOR1, NCKAP5L, PCYT1A, DUSP23, AFG3L2,
NOS3, ADAM19, SALL4, CHRNA2, THBD, SLC25A15, HACL1, CROCC, MYOM3, GAPDH, COL4A2, ADARB1, BTF3L4, PHYH, GK5, TOMM40L, POLDIP2, TPPP, MOGAT2, RSAD2, PCNX1, TET3, UQCC1, FBXW2, PPM1K,
EIF3J, AFAP1, HYCC2, KIF16B, FNDC1, APLP2, MAP4K4, TIMM10B, SLC17A9, HECTD1, FGD4, NUAK1, ADAMTS4, ASGR2, ABHD12, RPUSD4, MAMDC2, PFKFB4, SLC39A13, NFATC1, ADNP2, CRYBG3, SNCG, ENPP3, MKKS,
HIPK3, DNPH1, HOGA1, NDUFA13, ACP5, IFRD1, TJP2, ANXA3, KCMF1, RERE, AMOTL2, HR, CSRP1, GLCCI1, PLEKHH3, HEATR4, ASPN, CLEC3B, PYROXD2, DNAJA4, LPGAT1, CUBN, OPA1, EXOC3, PRKRA,
NUDT16, RAB18, CCZ1, STXBP2, FGF7, KLF12, VDAC3, PCDH18, PSTK, KRT17, PSAP, CAMKK2, MAIP1, TIMM23, CPT2, RHOH, MAVS, LMO2, SLC35F1, CIAPIN1, FGD5, CAVIN1, GYS2, COX11, CEPT1,
HOMER2, SGCB, DUOX1, CIAO3, FFAR2, MRPS5, ATP2C1, CD28, EPHA3, TNFAIP8, CSF2RB, EMC2, NPDC1, XCR1, CHP1, LONRF1, ADGRL4, SYNPO2, LSAMP, MMP28, AK4, MRPL42, ZFYVE28, STX6, HSD17B10,
AGPAT2, GPR88, ANGPT4, TJP1, LNX1, TEX264, STON1, BAZ2B, NEURL2, CSNK2A1, METTL17, ELP4, CLMP, NDUFS5, CD55, PKP2, ACKR4, UBTF
